Organism: Homo sapiens
Source: Harmonizome dataset ESCAPE Omics Signatures of Genes and Proteins for Stem Cells
Set type: PubMedID
Association: gene-PubMedID associations by PubMedID of publication reporting gene signature
Measurement: association by data aggregation

Genes (1830):
NTRK3 VAT1L HEYL ABTB2 CDH11 TBX4 TENM4 HMX3 CCDC3 WNT16 TCAM1P CH25H ISL2 CNIH3 ANO5 MEF2C PRR18 PDGFRA TMEM151A EN1 KLHL1 CBX1 DRD4 PLXNA2 DOCK8
FAM78A SIM1 TSPAN18 GATA4 PCDHGA12 CCBE1 ZHX2 COLGALT2 P2RY2 METRNL RGL3 SLC16A12 SP9 WNT6 ONECUT2 SPATS2L CHDH SCRT1 SP8 SYT10 TGFB2 PTGER3 GRM5 ADRA2A MLF1
CALCR OLFM2 CACNA2D3 LIN7A NTN4 SOX1 CA7 BMP3 PRKAG2 PDE8B ZEB2 LRBA PCDHA5 CDK5R2 CADM2 PLAAT1 SMARCA2 ESX1 MAPRE2 IGFBP6 PYGO1 CRYBA2 PRPH PPP3CC TMEM229A
GRM6 FEV ZNF385B PTPN5 TMOD1 TBX3 MAF LAD1 GPC5 DNAJA4 HIPK2 GABRA4 FOXE3 C1orf115 HOXA2 NPTXR TACSTD2 EBF1 DACH1 EVA1A ABTB3 BRSK2 BMP8B PCSK2 PON2
PTP4A3 CLIC6 ARHGEF26 PROK2 CBX4 SOX4 SLC1A1 GPRC5C SPOCK2 RARB SLCO2A1 BICC1 SEL1L3 PRDM14 PGCKA1 STXBP6 VAV1 VGLL2 FST RBM24 IGF2 FOSL1 PLEK2 VCAN KLRG2
PHOX2B UBASH3B PRSS23 MYCL TNFRSF11A CNNM2 MFSD2A EGR2 VAX1 FBN1 HTR1D MAL TBXAS1 NRCAM PLCG2 LORICRIN GJA9 HSF5 HLA-A SHTN1 PCDHA3 FOXC2 HMGA2 LMX1A SOD3
DISC1 B3GALT5 GRAMD1B SLC30A2 NPNT NOL4L ROR2 SOX13 PRKG1 GDA FAM110C MMP17 TRAF4 LHX2 LHX9 ARID3C SEMA3C HTRA1 ERBB2 NFIL3 ONECUT1 KCNN1 NPAS1 BNC1 DMRTA2
HOXA11 PKNOX2 PRKCQ IGSF21 ZC3HAV1 RORB CA12 CA2 HOXA3 LAMP5 HES5 CPNE4 LHX5 NTM OXTR FERMT1 PCSK1 PLXNA4 RERG CALB1 ARHGAP10 COCH DUOX2 PRR16 SLC5A1
SLC32A1 DNAJC6 SLCO3A1 CHST5 LRRTM1 MNX1 SGCZ RFX4 CILP2 GP1BB GRM1 HOXA9 SLC7A8 HOXC6 KCNC2 ADCY7 DLGAP1 TIPE3 SERTM1 TGFBI ROR1 ADAM23 LRFN5 DLL1 NFATC1
ST8SIA5 GNA14 GRIK2 DLGAP2 CHST15 CPD CCDC184 KCNS1 MAP6D1 KDR ZNF711 ATP7B ZNF800 PTH1R FRAT1 PCDHAC2 LHFPL3 SALL2 COBLL1 GPR156 HS3ST6 COLEC12 SGK1 SLC7A2 RAX
GRIP1 EEF1D FJX1 LEMD1 CALN1 TOX RFTN1 HOXA13 PIGZ GATA5 NFASC CACNB2 GPR88 EFNB2 CDH8 TRPC4 TGFBR2 PTX3 GYG1 ADRA2C CORO2A ZNRF4 SNPH ATG9B EDARADD
PCDHGB1 ZNF804A SLC9A3 LHX4 SEZ6 GPR12 IRX2 GDNF SPON1 FLI1 ADAMTS7 LMO1 LHX8 IGFBP4 NFIA BHLHE23 HOXD11 FGF5 PDE4A RGS20 PXDC1 HOXC9 HSD17B1 GLDN HPGD
RUNX1 NKX2-4 TRIL CXXC4 REM1 HS3ST5 GBX1 DKK1 FGFR3 LRFN2 EFNA3 UNC5A AMIGO1 ITPR2 LGALS3 TBX2 ABHD3 PLCL2 DCLK1 ST8SIA6 SLCO5A1 NPHS2 PEX2 PAQR9 FGF9
AJM1 KCNH5 ALDH1A2 SAMD14 F2R NRXN2 ASTN2 GREM1 LTBP2 ACE PREX2 RIPPLY3 COL25A1 HOXD1 CNR1 CATSPERZ ATOH1 KCNH7 KIF26A PKDCC CREG2 PODXL PHF19 CNTLN NALF2
PTPRM PRICKLE2 VAMP5 KCNK4 CLDN23 ACVRL1 SATB2 FUT4 HOXC10 PAPOLB UBE2J1 WNT11 PRKCA NXPH2 B3GAT2 MAPT FLT1 GNAS PKIB PCDHAC1 HTR7 PTPRU HS3ST1 B3GAT1 LMX1B
WT1 LIMCH1 FGF8 TSHR PPFIA2 KCNC4 PHACTR3 VLDLR PCDHA11 RASSF5 WLS SMAD6 PARVA ZBTB16 EBF3 SYNE2 PRKG2 CHSY1 COL19A1 PODN PPP2R2B SYT2 DIPK1C ADGRA2 TAP1
NLRP6 TIAM2 VOPP1 SNAP91 IQSEC3 GJB6 PPM1E CDH6 EEF2K DNAH11 ZNF503 NKX2-3 NPAS3 FFAR4 ST7 DUSP26 LGR5 HOXB5 IGF2R NXPH1 RUNX2 CPEB1 RGMA SRP9 EGFLAM
SEMA6D NPY5R DAB1 RNF220 TSPAN11 ADRA2B TLL1 RTN4RL1 CACNA2D1 CRHR1 RASGRP1 FOXE1 BARX2 RASD1 PACSIN3 SMPD3 GFRA2 SLC6A20 FBLN7 EYA4 RHOBTB1 CYGB KCNF1 KCNMB4 FAM171B
PROX1 SGPP1 PRMT8 VIPR2 IL10RA FRMD4A UST NAV1 PCDHGA10 SLC30A4 TRPC1 DAZAP1 EXTL1 MMP16 CNTN4 DLX2 PRKAR1B PARP12 TMEFF2 CAMK2D DSCAM CPNE5 CCDC185 PARP8 BACH2
HMCN1 TFAP2E ACHE HLX KCNG3 ITGA8 PAG1 CYP4V2 CSPG5 NFE2L3 CELF4 ITPRIPL2 RSPO3 PDE4DIP KCNA1 TNXB CHGB CD14 ASIC2 TOP6BL TRIM36 TRNP1 TESC NOL4 SLC41A2
IL6R C11orf87 SNCAIP OTOP1 SLC24A2 ZMIZ1 SEMA7A FOXQ1 GSC IHH SLC30A10 SFRP5 GRIN2C SHISA2 IRF5 CEBPA LATS2 CUX1 BRINP1 PHLDA2 FZD3 DSCAML1 LBX1 MEOX2 ATP2B2
CAV1 ST8SIA2 EPHA4 PROKR2 NGFR TAC1 CHGA SIX2 ZDHHC22 PDE3A KCNIP1 C3orf70 NBL1 CITED1 LRAT PITX3 RAB6B CRYM WNT3 NFIB LHFPL2 CD70 BOLL MAPK8IP2 KCNH3
NTSR1 KLHDC8A FZD2 CABP7 TNFRSF21 PLPPR4 ARG2 WSCD2 MSX1 PCDHGB6 HOXC11 STBD1 RXFP3 CCDC177 ALG11 NEFH AARD NKX2-1 OPRD1 SIX1 HNF1B JAM3 RASSF2 KCNJ8 ADGRL4
RASL11A CPNE2 GRB14 IER5 PRSS50 GABRA5 EDNRB CBLN2 DNAJC22 HTR5BP LRRC7 FGF16 HSF4 APLN BFSP1 PROM1 LRRC8C ESAM FOXD2 KBTBD12 IRX5 CRTC3 FGD6 HTRA4 SLC35D3
FRMD4B SEZ6L MCC EPHB1 NKX2-8 CLDN5 CADPS2 ANKRD33B CSMD1 DTX1 WNT5B KAZALD1 RAB31 CD109 IGDCC3 DPYSL5 TMEM178A STAP2 NAGS RAB3B GAD2 GRM3 AJAP1 LYZL4 GRHL2
DPP4 BCL11A KCND2 FLNC ZAR1 IGFBP5 ITPKB WNT10B KCNS3 PITX2 FGF12 RNF130 BHLHE41 SEMA5B ST8SIA3 FLT3 TLCD4 KCNK2 KCNK13 TAL1 CABLES1 ATP10A SSTR2 DPF3 ADAMTS3
BCL6B ACVR1C SLC16A9 MID2 EYA1 RASSF10 FOXD4 EPHA5 UNC5B TOX3 HOPX SHOX2 C1QL2 SOX6 GFI1 IGFBPL1 CD83 INHBB RSPO2 NTSR2 SATB1 FOXI2 WNT9A NEGR1 WNT3A
CUEDC1 TBXT GPAT3 HIVEP2 TICAM2 SEMA3D ZBTB46 SOX21 NTN1 RAMP2 TBX1 SH3RF3 CLU KCTD8 SYNM DRGX CYP1B1 ADCY5 PLEKHO1 NR4A3 GKAP1 CACNB3 HOXD3 LRP2 CAMK1D
PHF24 ISLR2 CDH22 NOL3 SLC6A1 FOXD3 VASH1 TBX21 ZFYVE28 HOMER2 FHDC1 CHRNA4 ADAMTS5 P2RY1 RASGRF2 NRN1 UNG KY RRAD RSPO1 FAM181B NSG1 KIAA1549L TLX1 GAD1
AP1B1 TPM1 GDF10 NNAT AMN KCNK10 SOWAHB PCDHGB5 PAM PENK HES7 NKD1 HMGN3 DOCK3 PCDH17 TWIST1 UHRF2 SPECC1 OSR1 BRINP3 ELFN1 SCN5A KCNE3 KL AMIGO2
GRIK3 DOC2B CRHR2 FARP1 FZD10 BARX1 FBXO32 TGFBR1 EGR4 MAP3K21 HSPA2 KCNA3 KITLG AQP5 BMP2 MSC HOXD8 TFAP2D GPR37 SOWAHD FGF18 HTR1A KCNC1 NELL2 GABRA1
CCAR1 CDH4 PCDH10 PAX5 SOX9 TFAP2A SOX17 SEMA3F GJB2 SFRP1 SOX11 SLC6A4 SERINC2 TIGD5 PCDHA12 KCNMA1 HOXA7 HTR1B NKX2-5 HPSE TMEM59L RREB1 CACNG3 SOX7 CSF1
FOXF2 SLC18A3 DRD5 CA4 TGFA RALYL NOG EMILIN3 NT5E PSD2 DMRTA1 OLIG2 EFR3B WNT5A KCNK9 SYT6 TSPAN12 COL12A1 OCLN SLC9A2 HOXB4 CTTNBP2 PCDHGB4 HTRA3 SPOCK1
NEFL HOXB7 DOK5 COMP ALK TMOD2 AMER2 KCNK12 KCNK15 BHLHE22 SPHK1 NAV2 PPL NGEF SOWAHA UCN ADORA2B ELMOD1 ADARB2 SLC1A2 PLXNC1 EGR3 PRLHR NPR3 GIPC3
PPP2R2C PLEKHH2 HAND1 ADAM33 WRAP73 EMILIN2 LHX3 HAS3 JDP2 PAX8 MAFA GPR26 SLC6A2 VAX2 PITX1 TTC34 CACNA1E PCGF5 HOXA10 LEPR PIK3AP1 PRDM8 GFPT1 FEZF2 AVPR1A
DPP6 HOXC8 ASCL2 GNAL INSYN1 SFMBT1 MEIS1 CAMKK2 CGNL1 ADORA1 TBR1 ARPP21 CAMK2B SIAH2 TDRD6 TRPC3 CACNA1C NEUROG2 GSN POU3F2 TRPC6 PGR PROSER2 GRIK1 HS3ST3B1
CRMP1 FAT4 SLC13A5 ARID5A APP FRAS1 NPTX2 PPM1H LBH FLT4 ADAMTS20 SLITRK3 CLVS2 HUNK CRHBP TRIM47 MYRIP CAMKK1 RBM43 LRRC75B PLPPR1 ITGA11 XKR4 SSTR4 ZDHHC14
EFEMP1 HEG1 CACNB4 IL15RA ADD2 ADGRG6 CAPN2 OTX2 CDKN2A SHH KCNV1 ST3GAL1 VEZT NKX3-2 PAPPA THRB TRIB2 BSX HAPLN4 SLC22A3 ID4 GJA3 MGARP WNT7B RPRML
KCNQ5 FZD4 PRICKLE1 CALHM6 SCG3 CPLX1 BARHL1 HOXB9 GALNT17 HOXA1 DMRT3 DCDC2 FRZB CNTNAP1 FZD1 HOXA6 RUFY4 ADGRB1 BMPER ASCL1 CIDEA LPL EVA1C SLIT2 POPDC1
PTGER2 FOXA1 CHRDL2 CARTPT FOXF1 LRRK1 PLAGL1 HOXB6 RBP4 HTR2C ID1 MEGF11 PHLDB2 CHSY3 DGKG SCN4B CDK14 ANKRD63 ZIC2 EN2 VRTN FXYD7 FIBCD1 SLC34A2 KRT18
HCN4 CSGALNACT1 SYNDIG1 DBX2 SMOC2 HS3ST3A1 TNFRSF19 ZNF436 FAM217B PRKCH ZBTB7B ZFPM1 COL15A1 CCR9 NPAS4 CHRNA3 GDF7 PRKCE PRKAR2A ADAMTS15 STC2 NKX2-2 GABBR2 JAM2 CCDC88A
IL20RA CGAS ADRB1 GFRA3 REEP1 ARHGAP6 NTRK2 RHCG IFFO2 IRX4 NPY NOTUM SFMBT2 OTX1 BCAN ITGA7 SLC24A3 C9orf50 CXCL12 HS6ST3 HMX1 SLC6A5 OLIG3 DUSP2 HOXB8
SGPP2 LHX1 GSX1 CHRNA5 GAS6 TPPP CYP24A1 ISL1 NTF3 KLHL14 FOXL2 ONECUT3 MOXD1 HOXB1 ROBO2 VIPR1 CLGN ALDH1A3 MAFB PCDH18 GALNT18 SNTB1 ST8SIA1 SLC5A5 PLEKHG6
TRIM2 NPPC MAP3K5 COL26A1 SLC6A17 ITGA1 EDIL3 GMNC ST3GAL6 IRS1 ATP8B1 CBX8 COL4A2 PELI2 CBLN1 VSX2 FLRT2 ST6GAL2 NDRG1 MCTP1 EVX1 ARX S1PR5 ANK1 ATP12A
TUB SRMS DLL4 PLCXD3 PWWP2B SLC44A5 MFAP3L EPOR SHISA3 NTNG1 RFX6 STAC EMX1 GLIS1 RGS10 DRAM1 SLITRK5 MLLT3 LYN TBX15 ATOH8 WNK4 STAC2 TWIST2 THPO
SPSB4 CNNM1 DMRT1 PEAR1 KANK4 ST8SIA4 FBN2 RIPK4 DES GPR101 ADCY8 EDN1 PLAAT5 ELFN2 MATN4 POU3F4 HOXC12 HHAT RUNX1T1 CHST8 DLX1 FGF13 ZHX1 LRRK2 TNRC18
ADGRB2 SLC35F4 EPHX3 NPY1R ADAM12 ADGRL3 CACNA1D MAB21L2 DUOXA2 CCK HHIP FSTL4 GCGR TGFB1 SRD5A2 SKOR1 POU3F1 CRLF1 HOXD13 CRY1 CWH43 CXCL16 TRMT9B GPR50 MIXL1
HOXA4 ZNF536 BIK GPM6B RYR2 CFAP263 UNC5D ELAPOR2 GALNT3 CHST2 TMEM132D ZNF786 ADORA2A NKX6-2 TCF21 SV2B ARSB DCLK2 FGF20 C1QL3 HOXB2 KIF1A FOXA2 WNT4 SNX22
SLC35F1 SIX3 JAZF1 PPP1R14C RET IRX1 ZIC1 GOLIM4 ADAMTS1 PBX3 EPHA6 PRDM6 ADM SPOCK3 WNT10A EMX2 SLC25A21 CACNA1G PHOSPHO1 SLIT1 COMMD3 ALOX15 TMEM114 NEURL1 RASL10A
NT5C1A DLX5 PTGS2 PAX6 ATXN1 VASH2 ITGB4 PRR15 CDKN2C C1QTNF4 HOXC5 KIF26B POU4F3 TGFBR3 HTR1F GRM7 LARP6 DDAH1 CDH2 NPR1 CDX4 LUZP2 CD302 KCND3 CORIN
QRFPR NAB1 HDGFL3 NDNF SOBP NSD2 NELL1 PFKFB3 TMPRSS2 UBE3D HOXD9 DLX4 NIPAL2 OVOL1 FZD6 TNFRSF8 PTPRO CITED4 RUBCNL TBC1D9 GRIN2B PAX9 ADAMTS19 HMX2 HOXA5
CHRD ADCY1 LRTM2 SYPL2 HECW2 RASEF PCDHGA9 GRIA3 ZNF316 SORCS3 PSD ECEL1 HELT RHOJ VSX1 SLC26A4 RSPO4 GDF6 SOX3 SLC8A3 VWC2 GUCY2EP OLIG1 ADRA1A BMP1
EOMES TMEM179 ABHD15 EPHA3 ZMYND15 MSX2 LRP1B LYPD1 VSTM2B CDKN1C HRK GNAI1 CTNND2 AREG HHIPL1 LBX2 PDE3B SLC12A5 NETO1 CACNG2 GNG4 FSD1L CCKBR PKDREJ PFDN4
GRIN2A PAX7 NEURL1B OSR2 SNTG1 IRX6 CPLX2 PDLIM2 CYP26A1 PALM2AKAP2 OBI1 FOXP2 VGF FOXD1 RTKN NDN ANTXR2 OSMR HOXB3 NR4A2 PRRX1 FAM184A TMEM158 NKAIN3 NFATC2
TBX20 CAVIN3 FOXL1 PARD3B AR PRR5L CCDC9B ABCA1 ANKS6 MCIDAS ALCAM GRID2IP HIVEP3 IKZF1 ZBTB7C ARHGEF7 PCDH7 PDX1 PDZRN3 VSIR PCDH11X APBA2 AK5 SUSD3 SOX8
PCDHGA8 PCDHGB7 CREB5 TFAP2C MN1 NPAS2 CDX1 KCNQ4 LEF1 DGKI STRIP2 FRMD3 LRRTM3 HOXD12 ATP11A EPAS1 LRATD1 GATA2 WNT1 GRB10 GATA6 PRSS12 MECOM FBP1 HCRTR2
POU4F2 IL17RB BHLHA9 PLD5 IKZF3 ANKRD34B VWA2 DTNA DOK1 SCUBE2 CNPPD1 WNT2 TMTC1 BMP6 MYPOP MYO16 HCRTR1 EEF1A2 RNF150 HS6ST2 GAB1 HECW1 JUN ERBB4 GATM
WNT9B DLK1 CPED1 BOC GFRA4 C1QL1 FOXB1 ARSI NPTX1 FGF2 GDPD5 RAB20 GALR1 NEBL MRAS POU4F1 SLIT3 NEFM INSM1 COL2A1 DMRT2 MESP1 PACSIN1 NR2E1 NXPH4
CD24 COL27A1 ADAMTS18 ZFPM2 SHC3 CHN2 PPP1R16B STK32C WNT7A CMTM8 SLC60A1 SLC2A13 TBX5 SSTR1 PCSK9 GPC6 PLPPR5 PCDHGA11 TRIM62 GRM8 TNFAIP2 GEM SH3PXD2B HAS1 COL13A1
EGFR PAX2 MAP6 CHRM3 ATF3 WNT2B PROM2 NRP1 UNC5C SEMA6A PCDH1 GHSR PKP1 PAX1 SLC7A10 DPP10 GRIA2 IRF8 LONRF3 NFIX TBC1D1 LTK ATP2A3 CADPS KCTD1
UNC13B COL14A1 SHISAL2B CBLN4 CXCR4 C12orf56 MAB21L1 SLITRK1 EVX2 FOXC1 SLC18A2 SMARCD3 FGF3 LHFPL6 SHE NLGN1 HS3ST2 SYT12 CASR ADRA1D LIPG ARHGAP31 MMP28 RGS7BP PCDHB14
RIPPLY2 ALX3 EID1 SOX18 TACR1 FOXG1 LMO2 PLPP4 DLX3 IRS4 PAX3 TLL2 CAMK4 KLHL40 CAMK2N1 DKK2 NRIP3 SP5 GRIN1 ALX4 ELOVL4 GBX2 SLC24A4 ADAMTS8 B4GALNT2
ACOT12 INSM2 SNCB ZIC4 CHST11 SKIDA1 RIN3 ESR2 RGL1 GABRD MAST1 PPP1R1B SLC16A14 HOXC13 LRRN2 RXRG KCNT1 FAM131B PCDHGA7 NRP2 DBNDD2 DNAJB3P EDN3 TMEM163 ADAMTS2
DOK6 EPHA10 CLMP BMP8A ENPP1 KIRREL3 GRIK4 RASGRF1 RAB32 PCDHGA3 LY6H SGK3 STK39 CDH13 TLX3 ADCYAP1R1 PTGER4 COL4A1 HLF LOXL4 FOXB2 IRF4 FGF19 PPM1L CPNE7
POGK GRID1 SVEP1 RPRM GABRA2 PRM1 GALNT16 BARHL2 GLIS3 NEUROD2 KCNJ3 PTPRE HAND2 EFNA5 INSRR SHISA6 GALNT14 HR DIO3 STOX2 P2RX5 TIFA RGS6 OXT ZFHX4
PLS1 PCDHGA5 BDNF ADRA1B PCDHGA4 SCARA3 HOXD10 NES TMEM200A BMP4 BCL11B FAM78B SLC10A4 CDX2 SCNN1G CXCL14 DLK2 TBX18 RNF152 ASPNAT PRDM16 NEUROG3 GDPD1 SLC17A6 RELN
SBSPON AEBP1 DRD2 PTHLH THSD7B MRC2 CRABP1 GADD45G SIX6 GRP PDE10A HOXC4 OPCML PLK5 PSMB9 CHST9 MGLL RGS7 HES2 LHX6 GPR176 MDGA1 TMEM121B EPHA8 TRHDE
UBXN2A HTR6 TLX2 EBF2 ABCG4 P3H2 PAK5 UNCX NEUROG1 GSX2 PTPN13 CACNA1I NKD2 SNAI2 FAM53B GPR83 CA11 CAVIN1 LYPD6B CTIF CLSTN2 ZNF467 PDE8A SCARF2 SLC4A2
IRF2 PLXND1 DYSF LOX MTSS1 EBF4 OTP DUSP8 SLC30A3 CDC42EP3 CX3CL1 NKX6-1 ADARB1 ID3 GPR150 BACE2 PRKCB PITPNM3 NR2F2 BCL2 AGAP2 MDGA2 SDK2 NR2F1 PCDH8
GFRA1 CCND2 TRPV4 SIM2 TFAP2B TP73 KCNA6 COX15 SFXN1 EFHD1 POU6F1 PLLP NOS1 DIRAS2 LGI3 FGF14 LFNG PTGDR KCNA2 SAMD5 GATA3 CACHD1 TMEM215 NR5A1 DBX1
HOXB13 CACNG4 FHL2 DMBX1 IRX3 MKX NHLH2 TEC DUOXA1 GRID2 MPPED1 PPP1R3D PRDM13 POPDC3 TMEM132E NDRG4 NECAB2 SERTAD4 ABCB4 NPR2 BMP7 RHBDL3 KCNJ6 MDFI RIPK3
KCNJ4 PTPRZ1 LANCL3 LPAR3 PTF1A MFHAS1 OSBPL6 ITPKA LAMA4 RASGEF1C DLX6 ATP6V1C2 KSR1 ZNF25 HIC1 JPH1 RTN1 VAV3 OAF MMP15 GABRG3 SYNJ2 NGB BMI1 MESP2
SIDT1 RTN4RL2 GP5 TACC1 SGCD OSBP2 NRG3 ST6GALNAC5 KCNK3 PRTG GLRA1 DPYSL4 PTPRT POU3F3 SALL3 SAMD4A C1QL4 TSPAN2 NPFFR2 SH2B2 NKX1-2 OR10C1 SLC4A4 GLRB CUTC
FBXL7 SYN2 AMER3 RORA UGT8

Gene list: ChIP_SUZ12_18692474
Study: PMID:18692474
